Compound: WAY-632654
Species: Homo sapiens
Database: Probes & Drugs

Targets (12):
- ALDH1A1 (aldehyde dehydrogenase 1 family member A1): biochemical pActivity 4.55
- FTL (ferritin light chain): biochemical pActivity 4.6
- KDM4E (lysine demethylase 4E): biochemical pActivity 4.5
- MAPT (microtubule associated protein tau): biochemical pActivity 4.65
- NFKB1 (nuclear factor kappa B subunit 1): biochemical pActivity 5.85
- NFKB2 (nuclear factor kappa B subunit 2): biochemical pActivity 5.85
- NPC1 (NPC intracellular cholesterol transporter 1): biochemical pActivity 5.85
- POLB (DNA polymerase beta): biochemical pActivity 4.45
- RAB9A (RAB9A, member RAS oncogene family): biochemical pActivity 6.45
- RELA (RELA proto-oncogene, NF-kB subunit): biochemical pActivity 5.85
- RORC (RAR related orphan receptor C): biochemical pActivity 4.82
- SMN1 (survival of motor neuron 1, telomeric): biochemical pActivity 5.3
